# epithelial cell fusion failure

Organism: Caenorhabditis elegans
Source: WormBase phenotype annotations

Any perturbation that renders epithelial cells incompetent at undergoing membrane fusion during development.

Genes whose perturbation gives this phenotype (3):
- aff-1 (Cell fusion protein aff-1): (allele) WBPaper00029363
- dmd-3 (Doublesex- and mab-3-related transcription factor dmd-3): (allele) WBPaper00031953
- eff-1 (Protein kinase domain-containing protein): (allele) WBPaper00005122; (allele) WBPaper00031953; (RNAi) WBPaper00024363

Identifier: WBPhenotype:0000702
Parent terms: is a cell fusion variant; is a epithelial development variant
